# importin-alpha family protein binding

Organism: Homo sapiens
Source: Gene Ontology annotations
Aspect: molecular function
Evidence codes: IDA direct assay; IEA electronic annotation; IPI physical interaction; ISS sequence or structural similarity

Binding to a member of the importin-alpha family.

Genes annotated directly (8):
- CDADC1 (cytidine and dCMP deaminase domain containing 1): enables, IDA PMID:26945630
- DESI1 (desumoylating isopeptidase 1): enables, IPI with XPO1 PMID:29666234
- DHX9 (DExH-box helicase 9): enables, IDA PMID:16375861
- EI24 (EI24 autophagy associated transmembrane protein): enables, IPI with KPNA2 PMID:24821838
- GOLGA2 (golgin A2): enables, ISS
- KPNB1 (karyopherin subunit beta 1): enables, IEA
- RB1 (RB transcriptional corepressor 1): enables, IPI with UniProtKB:P52293 PMID:12695505
- TPX2 (TPX2 microtubule nucleation factor): enables, IDA PMID:26165940; IEA

Identifier: GO:0061676
Parent terms: is a protein binding
